Organism: Mus musculus
Source: MSigDB 2026.2.Mm, Mammalian Phenotype Ontology

Members (37):
Tle5, Tcf7l2, Ddr2, Ndst1, Thrb, Insm1, Ptprs, Bbs5, Cyp11b1, Sim1, Zfp521, Disp1, Pitx2, Gh, Wwox, Pou1f1, Drd2, Ghrhr, Irs2, Slc6a3, Cacnb4, Hsd17b3, Cdkn1b, Prl, Six6,
Men1, Ghrh, Prop1, Hes1, Serp1, Mbd5, Ghr, Cdkn2c, Hmx3, Gsx1, Phf6, Mark2

Gene set: MP_ABNORMAL_PITUITARY_GLAND_SIZE
anomaly in the average size of the compound gland suspended from the base of the hypothalamus
Exact source: MP:0008936
